Gene set: GOBP_TYPE_2_IMMUNE_RESPONSE
Species: Mus musculus
Database: MSigDB 2026.2.Mm, GO biological process
Description: type 2 immune response
Exact source: GO:0042092

Members (47):
Anxa1, Arg1, Arg2, Ascl2, Batf, Bcl3, Bcl6, Bcl6b, Ccr2, Cd74, Cd81, Clcf1, Dennd1b, Ecm1, Fcer1a, Gata3, Hlx, Ido1, Ifitm2, Ifnb1, Ighe, Il18, Il27ra, Il33, Il4,
Il4ra, Il6, Irf1, Kmt2a, Lilrb4a, Men1, Muc19, Myb, Ndfip1, Nlrp3, Nod2, Prkcz, Rara, Rsad2, Socs5, Stard7, Stat6, Tbx21, Tnfsf4, Traf3ip2, Xcl1, Zfp35
